abnormal Meckel's cartilage
Xenopus laevis, Xenbase phenotype annotations

Abnormality of Meckel's cartilage.

Identifier: XPO:0100766
Synonyms: abnormality of Meckel's cartilage

Genes whose perturbation gives this phenotype (2):
- rmnd5a.L (required for meiotic nuclear division 5 homolog A L homeolog): morpholino injection PMID:35543155
- rmnd5a.S (required for meiotic nuclear division 5 homolog A S homeolog): morpholino injection PMID:35543155
